Gene set: 17760805-SuppTableS3b
Species: Homo sapiens
Database: Harmonizome dataset GeneSigDB Published Gene Signatures
Study: PMID:17760805
Link: http://genesigdb.org/genesigdb/signaturedetail.jsp?signatureId=17760805-SuppTableS3b
Set type: PubMedID
Association: gene-PubMedID associations by PubMedID of publication reporting gene signature
Measurement: association by data aggregation

Genes (89):
- CCDC170 (coiled-coil domain containing 170)
- LAMP1 (lysosome associated membrane protein 1)
- POU5F1P3 (POU class 5 homeobox 1 pseudogene 3)
- ZC2HC1A (zinc finger C2HC-type containing 1A)
- TLE2 (TLE family member 2, transcriptional corepressor)
- CXCR5 (C-X-C motif chemokine receptor 5)
- APC2 (APC regulator of Wnt signaling pathway 2)
- TGFB1 (transforming growth factor beta 1)
- MEFV (MEFV innate immunity regulator, pyrin)
- TXK (TXK tyrosine kinase)
- SNORA70 (small nucleolar RNA, H/ACA box 70)
- GIPR (gastric inhibitory polypeptide receptor)
- GC (GC vitamin D binding protein)
- RAB40A (RAB40A, member RAS oncogene family)
- THBS1 (thrombospondin 1)
- PAPSS2 (3'-phosphoadenosine 5'-phosphosulfate synthase 2)
- IL27RA (interleukin 27 receptor subunit alpha)
- AZGP1 (alpha-2-glycoprotein 1, zinc-binding)
- GNAT1 (G protein subunit alpha transducin 1)
- HP (haptoglobin)
- CCR6 (C-C motif chemokine receptor 6)
- SRPK2 (SRSF protein kinase 2)
- FBXO21 (F-box protein 21)
- OR2H2 (olfactory receptor family 2 subfamily H member 2)
- LCAT (lecithin-cholesterol acyltransferase)
- SARDH (sarcosine dehydrogenase)
- ICMT (isoprenylcysteine carboxyl methyltransferase)
- ZNF235 (zinc finger protein 235)
- LAMA4 (laminin subunit alpha 4)
- MOBP (myelin associated oligodendrocyte basic protein)
- HTR7 (5-hydroxytryptamine receptor 7)
- IMPG2 (interphotoreceptor matrix proteoglycan 2)
- SOCS3 (suppressor of cytokine signaling 3)
- SPIDR (scaffold protein involved in DNA repair)
- TNFRSF25 (TNF receptor superfamily member 25)
- KCNH6 (potassium voltage-gated channel subfamily H member 6)
- C3AR1 (complement C3a receptor 1)
- CD68 (CD68 molecule)
- STEAP4 (STEAP4 metalloreductase)
- STAM2 (signal transducing adaptor molecule 2)
- HNF4A (hepatocyte nuclear factor 4 alpha)
- RBMY2DP (RNA binding motif protein Y-linked family 2 member D, pseudogene)
- PADI4 (peptidyl arginine deiminase 4)
- MAST2 (microtubule associated serine/threonine kinase 2)
- GATA4 (GATA binding protein 4)
- FABP3 (fatty acid binding protein 3)
- MYCN (MYCN proto-oncogene, bHLH transcription factor)
- CAPZB (capping actin protein of muscle Z-line subunit beta)
- ZNF614 (zinc finger protein 614)
- CLU (clusterin)
- S100A7 (S100 calcium binding protein A7)
- TRIM3 (tripartite motif containing 3)
- KAT6A (lysine acetyltransferase 6A)
- IGLJ3 (immunoglobulin lambda joining 3)
- ZIC4 (Zic family zinc finger 4)
- PDLIM5 (PDZ and LIM domain 5)
- RNU1-1 (RNA, U1 small nuclear 1)
- IL6R (interleukin 6 receptor)
- VWA5A (von Willebrand factor A domain containing 5A)
- CASP5 (caspase 5)
- BMP7 (bone morphogenetic protein 7)
- ABCB11 (ATP binding cassette subfamily B member 11)
- GJA5 (gap junction protein alpha 5)
- CTAG2 (cancer/testis antigen 2)
- TNNT2 (troponin T2, cardiac type)
- DGCR5 (DiGeorge syndrome critical region gene 5)
- NTF3 (neurotrophin 3)
- FOXH1 (forkhead box H1)
- TNFRSF10C (TNF receptor superfamily member 10c)
- PAGE4 (PAGE family member 4)
- FLT3LG (fms related receptor tyrosine kinase 3 ligand)
- RGS10 (regulator of G protein signaling 10)
- TPD52L1 (TPD52 like 1)
- GPD1 (glycerol-3-phosphate dehydrogenase 1)
- KYNU (kynureninase)
- APLP2 (amyloid beta precursor like protein 2)
- IGLV4-60 (immunoglobulin lambda variable 4-60)
- FCGR3B (Fc gamma receptor IIIb)
- PENK (proenkephalin)
- EDA (ectodysplasin A)
- DRC3 (dynein regulatory complex subunit 3)
- GLP1R (glucagon like peptide 1 receptor)
- ELSPBP1 (epididymal sperm binding protein 1)
- EEF1DP5 (eukaryotic translation elongation factor 1 delta pseudogene 5)
- SLC7A8 (solute carrier family 7 member 8)
- KCNJ5 (potassium inwardly rectifying channel subfamily J member 5)
- PITPNM1 (phosphatidylinositol transfer protein membrane associated 1)
- ACACB (acetyl-CoA carboxylase beta)
- C1orf116 (chromosome 1 open reading frame 116)
